Regulator: Tfap2b (transcription factor AP-2 beta)
Species: Mus musculus
Database: RegNetwork

Targets (541):
2810013P06Rik 2810408A11Rik 4930426D05Rik 4930539J05Rik 4930599N23Rik 4933412E12Rik 5031434O11Rik 6530402F18Rik 6820408C15Rik Aamp Aatk Abhd1 Acd Acvr2b Adamts18 Adcy1 Adk Adss AI480653 AI848285 AI854517 Aloxe3 Alx4 Ammecr1l Ankrd13b
Ankrd17 Ankrd27 Ap1s2 Apba1 Arhgap27 Arid1a Asic2 Asic4 Aspdh Atf3 Atp1b2 Atp5pd Atpaf2 Atxn7l3 B4galt5 Bag4 Bag6 Bahd1 Barx1 BC037704 BC048403 Bcl3 Bcr Bend3 Bhlhe23
Blmh Bmpr2 Bnip2 Braf Brd1 C1ql2 C1ql3 Cacna2d1 Cacna2d2 Cacng4 Cant1 Carf Caskin1 Cbx6 Cbx7 Ccdc3 Cdc25a Cdc42bpg Cdc42ep4 Cdc73 Cdk2ap1 Cdk5 Cdk5r2 Cdk9 Cdkl3
Cdx2 Celf4 Celf6 Celsr1 Celsr2 Cenpb Chd7 Chpf Chst1 Chst5 Clk2 Clstn1 Cnnm1 Cnnm4 Cnot2 Cntnap1 Cobll1 Col27a1 Col8a2 Creb3 Crlf1 Crtac1 Csnk2b Ctbp1 Cyb5r1
Cyth2 Dcaf6 Dck Dennd4b Dgki Dio3 Disp3 Dkkl1 Dlg5 Dlx1as Dmgdh Dnaja3 Dnttip1 Doc2b Dock2 Dock3 Dolk Dpy19l1 Draxin Dtwd2 Dvl1 E530011L22Rik Ebf3 Eda Edc4
Efemp2 Egr4 Eid2 Eif2b4 Eif4enif1 Elk1 Enho Eomes Ep300 Epb41l1 Epc2 Ephb2 Ephx4 Espn Esrp2 Evx1os Evx2 F2rl1 Fa2h Faf1 Fam117b Fam219a Fam221b Fam229a Fam53b
Fam76b Fbxl19 Fbxl20 Fbxl7 Fbxo11 Fbxw2 Fbxw4 Fes Fgf11 Fjx1 Flnc Fmnl1 Fosl2 Foxo1 Foxo6 Fxyd7 Fzd5 Gabbr2 Gata2 Gata6 Gcat Gdpgp1 Ggnbp2 Gls Gm10658
Gm10863 Gm14379 Gm15663 Gm20324 Gm2518 Gm9899 Gna12 Gnao1 Gon4l Gpr137 Gpr137c Gpr3 Gprc5c Gpx1 Grid1 Grin2d Grwd1 Gse1 Gsg1l Gsto1 H1f0 H1f10 Hcn4 Hey1 Hmx1
Hmx3 Hoxc12 Hoxd11 Hpn Hsf4 Hspe1 Htr6 Igf2bp2 Inafm2 Ing2 Inhbb Ino80d Inpp5a Insm1 Irag1 Irf1 Irs1 Irx4 Jade2 Jup Kansl1 Kat6b Kat7 Kcnd2 Kcnd3os
Kcnk9 Kcnn2 Kcns2 Kcnt1 Kctd19 Kdm2a Kdm3b Khsrp Kif1c Kif3c Kifc2 Kifc3 Klhl23 Kmt2a Ksr2 Lamp1 Large2 Larp4b Lhx1os Lhx2 Lhx3 Lifr Limd2 Limk1 Lipt2
Lpp Lsm1 Lsm12 Lzts2 Magi3 Mapk6 Marchf5 Marcksl1 Mark1 Mark3 Maz Mbd2 Mctp1 Mdga1 Me1 Meaf6 Med26 Meis2 Mettl6 Midn Mios Mir17 Mir17hg Mir18 Mir1949
Mir19a Mir19b-1 Mir20a Mir2861 Mir3083 Mir3960 Mir484 Mir5131 Mir6236 Mir6240 Mir6355 Mir6361 Mir6367 Mir6375 Mir92-1 Mmp11 mmu-miR-107-3p mmu-miR-107-5p mmu-miR-138-1-3p mmu-miR-138-5p mmu-miR-150-3p mmu-miR-150-5p mmu-miR-17-3p mmu-miR-17-5p mmu-miR-183-3p
mmu-miR-183-5p mmu-miR-18a-3p mmu-miR-18a-5p mmu-miR-196b-3p mmu-miR-196b-5p mmu-miR-19a-3p mmu-miR-19a-5p mmu-miR-19b-1-5p mmu-miR-19b-3p mmu-miR-208a-3p mmu-miR-208a-5p mmu-miR-20a-3p mmu-miR-20a-5p mmu-miR-3083-3p mmu-miR-3083-5p mmu-miR-683 mmu-miR-92a-1-5p mmu-miR-92a-3p mmu-miR-96-3p mmu-miR-96-5p Mnt Morf4l1 Moxd1 Mplkip Mroh8
Mrps18c Msx1 Mus81 Myf6 Myo1c Myo7a Myod1 Myrf Nab1 Nacc2 Nalf1 Ncapd3 Nckap1 Nde1 Nek6 Neurl1a Nfil3 Nfkb1 Niban1 Nipa2 Nlgn2 Nol4l Notch3 Nova2 Npas2
Npcd Nr2f1 Nr2f1os Ntng1 Ntng2 Olfm1 Optn Ovol2 P4hb Pabpc1 Pappa Parp8 Pax2 Pbx3 Pcif1 Pde8a Pea15a Penk Phf1 Phf13 Pianp Piezo1 Pik3ap1 Pink1 Pip4k2b
Plagl2 Plcl1 Plekha8 Plekhn1 Plk3 Pou2f1 Pou2f3 Ppia Ppm1j Ppp1r16b Ppp4r1l-ps Ppp4r3a Ppp6c Prdm12 Prkd2 Psma7 Ptar1 Pygo1 Rab11fip3 Rai14 Rasip1 Rbms1 Rbpj Relb Repin1
Rgs7bp Rimklb Rims4 Rnf19b Rnf2 Rnpep Rpl7 Rps6ka2 Rras Rrbp1 Rundc3b Sack1d Sack1f Scaf1 Scand1 Scrib Scx Sdad1 Sdc1 Sdk2 Selenof Sema6a Septin5 Septin8 Sertad3
Setd5 Sfmbt1 Sfrp2 Sgk3 Sgsm2 Sgtb Sharpin Sim2 Sipa1 Sirpa Six5 Skil Skor1 Slc17a7 Slc2a8 Slc43a1 Slc44a1 Slc4a2 Slc6a8 Slc7a10 Slc7a5 Slit2 Smarcd2 Smim22 Sncaip
Snhg4 Snora74a Sobp Sox12 Sp5 Spock1 Sptb Srgap1 St8sia2 Stau1 Sumo2 Syce1l Syt3 Syt7 Tab2 Taf4 Tafa5 Tagln3 Tanc2 Taok3 Tbcc Tbrg3 Tbx1 Tbx2 Tcte2
Tead2 Tead3 Terf2 Tex2 Tfap2e Tlx3 Tmem178 Tmem200b Tmem215 Tmem28 Tmem44 Tmod1 Tnfrsf11a Tnni2 Tnpo1 Tnrc6a Tns3 Tpgs1 Tsc22d4 Tspan2 Ttc7b Tubg2 Ube2q1 Ubl3 Ubtf
Uhmk1 Ulk2 Unc5a Unk Usp29 Usp42 Ust Utp4 Uvrag Vaultrc5 Vegfa Vstm2b Vstm2l Wdfy2 Wnt1 Wnt3a Wnt6 Wnt7a Wnt7b Ybx1 Yeats4 Zbtb21 Zbtb42 Zbtb46 Zcchc24
Zdhhc14 Zdhhc17 Zdhhc2 Zdhhc22 Zeb2os Zfp341 Zfp385b Zfp593 Zfp62 Zfp653 Zfp703 Zhx3 Zmynd12 Znfx1 Znrf1 Zswim6
